Pelvic Organ Prolapse
Homo sapiens, Enrichr library GeDiPNet 2023

Set type: genes associated with a disease
Resource: http://gedipnet.bicnirrh.res.in/

Genes (16):
- STAU2 (staufen double-stranded RNA binding protein 2)
- PWRN1 (Prader-Willi region non-protein coding RNA 1)
- COL18A1 (collagen type XVIII alpha 1 chain)
- PTPRD (protein tyrosine phosphatase receptor type D)
- CT70 (cancer/testis associated transcript 70)
- MEG8 (maternally expressed 8, small nucleolar RNA host gene)
- ZFAT-AS1 (ZFAT antisense RNA 1)
- CPE (carboxypeptidase E)
- GUCA1C (guanylate cyclase activator 1C)
- CRYM (crystallin mu)
- SLC19A1 (solute carrier family 19 member 1)
- LINC01088 (long independently transcribed non-coding RNA 1088)
- FHAD1 (forkhead associated phosphopeptide binding domain 1)
- ANKS4B (ankyrin repeat and sterile alpha motif domain containing 4B)
- DPP6 (dipeptidyl peptidase like 6)
- ZFAT (zinc finger and AT-hook domain containing)
